Organism: Homo sapiens
Source: ChEA3 tissue library, endocrine glands
Content: genes co-expressed with the factor in samples of this tissue

Co-expressed genes (300):
KIF5B, ARF3, CRACD, RAB11FIP5, EMX1, CANT1, NDST2, PEX5, PVALB, KIF13B, PCDHAC2, PAX1, GATA3, OSGIN2, DCTN1, ZNF664, CCDC86, EPOP, ANXA7, SLC39A6, LRP10, SIX1, PTPN23, GREM2, INPP1,
CD59, YPEL2, TMEM185B, SMKR1, SLC36A1, CASR, VMO1, PCDHAC1, TINF2, SELENOI, CNNM3, HSPB8, KCNJ13, RAPGEF5, IPMK, HMGXB3, RAB3GAP1, EPHA7, ARL6, GIGYF2, TM4SF5, ACTN4, ZBTB45P2, ADAM23, LANCL1,
MYO6, MYO5A, PLCL1, MAGEE1, SCRN1, NCKIPSD, FAM171A1, PTN, RNF217, CTC-281F24.5, GCM2, STXBP5, CISD1, GLTPD2, VAPB, NLRP5, TMEM61, PGM5P4, NAA20, MTMR1, EFCAB14, EXD2, SGK1, CADM4, PLAT,
PPM1H, EZR, LEPROT, FBLN1, SREBF2, KANSL1L, SMAP1, CD109, ACSL3, ATP7B, NUCB1, NDRG1, DCAF12L2, SLC4A2, DSG2, GPR160, FOXL2, EPB41L3, RAB19, ZFP41, RP11-1223D19.5, GCNT1, LACC1, BSPRY, CDC50A,
FAM27B, SPMIP3, SYCP2L, STT3A, WI2-1896O14.1, DNAH11, ESPN, KLF17P2, COBL, RTN1, HSFX1, ENTREP2, FAM131B, ESRRG, IARS2, ANKRD52, UPF1, SHTN1, TDRKH, ATP5PBP5, FBXO3, TAB3, AHCYL1, FUCA2, GPR162,
SLC12A4, MCC, MSX2, MAFB, DAXX, HCG4P3, PRRC2A, DENND1C, PHC1P1, MAP7, TJP2, ACVR1B, ENPEP, RAB15, PTPN11, ROR1, CRIM1, PRLR, TSSK5P, ADGRG2, KL, TSLIG3A, ALCAM, FAM107B, LYNX1,
ADAM9, CHRNA4, DIRAS1, FAM25C, SYK, DNMBP, PLA1A, DIAPH1, TMEM127, PACS1, SLC39A1, MORN5, SLC7A8, CTNNA1, S100A11, FOXJ2, MAP2K1, RAP1GAP2, AC006994.3, DSC2, AGL, MICALL1, CXCL16, OCRL, HCAR3,
MINK1, SH3GLB1, LRRC61, TNIP1, FLII, BCL2L2, CAPN2, RGP1, DMRT2, SLC17A5, EFNB3, RALB, CFAP95, RTN4, FGF19, EPN3, SMC1A, SCAMP5, SH3KBP1, RCAN1, RP11-407N17.3, ATP6AP2, PLA2G4A, CLIC6, DHX40,
NOMO3, SEPTIN5, AP2B1, EIF2AK1, UNC119B, MAPKAP1, ABLIM3, LGI2, CDYL2, RAB17, RAB10, TIGD4, RNF180, KIAA1549L, REXO2, TGFBR3L, TANC2, PPP1R26, TEAD2, TATDN2, AC013461.1, GDE1, METTL13, TEX261, MCIDAS,
PRRC2B, WDTC1, EXOC7, FRMPD4, YPEL5, KLHDC7B, RLN1, KRTAP5-1, ANO6, DPP8, ARHGEF37, ALDH3B2, GMIP, RAB6D, PIK3C2G, PDCD6IP, VAMP7, PIEZO1, ITGAV, FMO5, HOXB2, CTD-2331H12.5, ANKRD34B, CTPS1, SLC9D1,
SUCO, GMPR2, ESYT1, TBC1D1, SNX12, PRR18, TNFSF10, RIMS3, TNFRSF18, CCDC74B, FILIP1L, SRCAP, NUCB2, STEAP3, ZBTB22, GNB1, DENR, CBX6, ACTR1B, AC004381.6, CCDC181, RCBTB1, MYO1D, WWP1, ABCG4,
PXN, CYB5R1, KCNK13, BX842568.1, KTN1, NEXMIF, STK38L, AFG3L2, OXSR1, PDZD8, LOC102723475, PLP1, TPSP2, ASIC1, OTUD1, LMBRD2, AFAP1, C10orf71, KIF1C, SLC49A4, RHOQ, ITGA2, AGPS, BX842568.2, DMRT3

Transcription factor: PRDM4 (PR/SET domain 4)
